Organism: Homo sapiens
Source: Harmonizome dataset TargetScan Predicted Nonconserved microRNA Targets
Set type: microRNA
Association: target gene-microRNA associations predicted using nonconserved miRNA seed sequences
Measurement: association by computational motif search

Genes (45):
- RPS9 (ribosomal protein S9)
- MYO10 (myosin X)
- ZC3H12B (zinc finger CCCH-type containing 12B)
- FBXO3 (F-box protein 3)
- MDM2 (MDM2 proto-oncogene)
- SLCO4C1 (solute carrier organic anion transporter family member 4C1)
- QKI (QKI, KH domain containing RNA binding)
- FRMD6 (FERM domain containing 6)
- WWP2 (WW domain containing E3 ubiquitin protein ligase 2)
- ZNF185 (zinc finger protein 185 with LIM domain)
- PSME3 (proteasome activator subunit 3)
- LINC02915 (long independently transcribed non-coding RNA 2915)
- C5orf15 (chromosome 5 open reading frame 15)
- PRDX6 (peroxiredoxin 6)
- LPIN1 (lipin 1)
- C1QTNF2 (C1q and TNF related 2)
- SAMD12 (sterile alpha motif domain containing 12)
- COXFA4 (cytochrome c oxidase associated subunit FA4)
- FOXRED2 (FAD dependent oxidoreductase domain containing 2)
- YIPF4 (Yip1 domain family member 4)
- TOLLIP (toll interacting protein)
- CCDC69 (coiled-coil domain containing 69)
- OPA1 (OPA1 mitochondrial dynamin like GTPase)
- PARP11 (poly(ADP-ribose) polymerase family member 11)
- SLC25A42 (solute carrier family 25 member 42)
- RAB19 (RAB19, member RAS oncogene family)
- CCN4 (cellular communication network factor 4)
- ARHGEF37 (Rho guanine nucleotide exchange factor 37)
- CEP20 (centrosomal protein 20)
- HNRNPUL1 (heterogeneous nuclear ribonucleoprotein U like 1)
- PLEKHH2 (pleckstrin homology, MyTH4 and FERM domain containing H2)
- CXADR (CXADR cell adhesion molecule)
- RBBP8 (RB binding protein 8, endonuclease)
- PDK3 (pyruvate dehydrogenase kinase 3)
- LAPTM4B (lysosomal protein transmembrane 4 beta)
- ARHGAP23 (Rho GTPase activating protein 23)
- POLE3 (DNA polymerase epsilon 3, accessory subunit)
- DPH3 (diphthamide biosynthesis 3)
- TMEM71 (transmembrane protein 71)
- DAP (death associated protein)
- ETV1 (ETS variant transcription factor 1)
- CFAP410 (cilia and flagella associated protein 410)
- LTAP1 (lipid transport auxiliary protein 1)
- DNMT3A (DNA methyltransferase 3 alpha)
- DERA (deoxyribose-phosphate aldolase)

Gene set: hsa-miR-518d-3p
Link: http://www.targetscan.org/cgi-bin/targetscan/vert_70/targetscan.cgi?mirg=hsa-miR-518d-3p
